galactosyltransferase activity
Mus musculus, Gene Ontology annotations

Catalysis of the transfer of a galactosyl group to an acceptor molecule, typically another carbohydrate or a lipid.

Identifier: GO:0008378
Parent terms: is a hexosyltransferase activity
Child terms with annotated genes: alpha-1,3-galactosyltransferase activity (2); UDP-galactosyltransferase activity (28); beta-1,3-galactosyltransferase activity (6)
Aspect: molecular function
Evidence codes: IBA biological aspect of ancestor; IDA direct assay; IEA electronic annotation; ISO sequence orthology; ISS sequence or structural similarity

Genes annotated directly (9):
- B4galt3 (UDP-Gal:betaGlcNAc beta 1,4-galactosyltransferase, polypeptide 3): enables, IBA; IEA; ISO
- B4galt6 (UDP-Gal:betaGlcNAc beta 1,4-galactosyltransferase, polypeptide 6): enables, IEA; ISO; ISO PMID:9593693
- B3gnt6 (UDP-GlcNAc:betaGal beta-1,3-N-acetylglucosaminyltransferase 6): enables, IBA; IEA; ISO
- B4galt7 (beta-1,4-galactosyltransferase 7): enables, ISS; IEA; ISO
- B4galt2 (UDP-Gal:betaGlcNAc beta 1,4- galactosyltransferase, polypeptide 2): enables, IBA
- B4galt4 (UDP-Gal:betaGlcNAc beta 1,4-galactosyltransferase, polypeptide 4): enables, IBA
- C1galt1 (core 1 synthase, glycoprotein-N-acetylgalactosamine 3-beta-galactosyltransferase, 1): enables, ISO PMID:11677243
- A4galt (alpha 1,4-galactosyltransferase): enables, ISO; IBA; IEA
- B4galt1 (UDP-Gal:betaGlcNAc beta 1,4- galactosyltransferase, polypeptide 1): enables, IDA PMID:7641815; IDA PMID:8089187; IDA PMID:8134355

Further genes annotated to more specific terms (20):
Qtgal, Lalba, B3galnt1, Colgalt1, B3galt1, B3galt2, Gltd3, Plod3, B3galt6, B3galt5, Ggta1, B3galt4, Abo, B4galt5, Ugt3a2, Colgalt2, Ugt8a, Wdfy3, Ugt3a1, A3galt2
